Organism: Caenorhabditis elegans
Source: WormEnrichr library PPI Hubs BioGRID 2018
Set type: interaction partners of the named gene

Genes (9):
- dlat-1 (Dihydrolipoyllysine-residue acetyltransferase component of pyruvate dehydrogenase complex, mitochondrial)
- ima-3 (Importin subunit alpha-3)
- mel-26 (Protein maternal effect lethal 26;Protein roadkill)
- nmy-2 (Myosin-11)
- phm-2 (Pharyngeal muscle protein 2)
- siah-1 (E3 ubiquitin-protein ligase siah-1)
- tatn-1 (Tyrosine aminotransferase)
- Y46G5A.15 (uncharacterized protein)
- ZK849.1 (PDZ domain-containing protein)

Set: F31C3.2
